Transcription factor: ZNF66 (zinc finger protein 66)
Species: Homo sapiens
Database: ChEA3 tissue library, prostate
Content: genes co-expressed with the factor in samples of this tissue

Co-expressed genes (300):
YAF2, BORCS8, AC073065.3, ZNF26, ZNF793, KIR3DX1, CDKL1, ZNF660, PPIAL4G, HYKK, CRYBB2P1, SLC35E3, NIBAN3, ACKR2, MROH7, SSTR2, ANKLE1, ZNF506, USP8, ZNF382, GPR82, ZNF347, RP11-455G16.1, TEX9, FLRT2,
GABPB2, RPS6KA5, SLFN12L, ZNF891, KCNJ6, ZNF850, MYLK3, TOGARAM2, OLA1P3, ZNF431, ASPA, PDE6A, MTO1, TPH2, BBIP1, ZNF493, ZDHHC15, EFCAB6, DRC8, ZFP14, MCF2L2, RP5-1000K24.2, ZNF675, KLRD1, TCAF2,
GABRA2, KCNE4, ZC3H11D, YIPF4, RP11-814E24.1, ZNF585B, PCDHA4, ABCA9, SLC14A2, CCDC122, INO80C, HERC2P5, GLIPR1L2, WTIP, ODF2L, HLA-DQA1, CCDC30, CACNA1A, POU5F2, SPATA6L, HTRA4, AL023806.1, ZNF519, ANKS4B, KCNJ5,
TTC7B, LRMDA, HERC2P8, ZNF445, HNRNPA1P54, GSG1, RP11-111M22.2, FAM221A, AGO3, ZNF470, SHC4, ST8SIA1, ZNF667, CCDC125, ACOT11, ALG11, CHST12, FUT2, TRMT9B, TRIM72, AKR1B15, ZNF37BP, KYNU, AP4S1, CTD-2554C21.2,
GPALPP1, ABRAXAS1, MPV17L, CA5A, SLC27A5, MBD5, ZNF200, ZNF333, RBMS3, KIAA2012, ZNF141, CACNB4, PLEKHA5, TCF23, C5AR2, ZNF670-ZNF695, SAG, ARL10, WHAMMP3, KIF6, ITK, LINC02898, SLC9A4, C8orf34, KLHL6,
ZNF713, FAM227A, AP1M1, ZNF568, HELB, ZNF562, CYB5R5, FGF13, B4GALNT2, ACBD7, KLF8, CACNG8, SHISA9, LRRC57, ZNF383, HTN1, ZNF665, WDPCP, RAD51D, RP11-307A17.2, GTF2IRD2, RP11-646I6.3, NEGR1, FSIP2, HINFP,
ERVW-1, RP11-10O17.1, ATXN3, PARP15, FAM241A, REL, C4BPB, AMN1, EYS, ATP9B, CEP112, CATSPER2, INTS6, CLN5, ZBTB25, ZNF483, STK33, RPAP2, GADL1, PPARA, C12orf76, TMEM192, RP11-153M7.3, NOPCHAP1, ASB3,
TMC2, AC007040.11, INTU, C4orf36, CTC-281F24.3, MYORG, TSPAN10, MAGI2, HTN3, TYW5, HOOK3, MIPOL1, ZNF37A, ATP10B, ZNF527, TMEM116, SMAD2, PCDHB1, KPNA5, ZNF554, ZNF611, TMEM45A, SHPRH, DCDC1, FRK,
ICA1L, FAM228B, ZSCAN30, NXNL2, NEDD4, CAPS2, ZNF829, FBXL2, CEP43, CYB5R4, CTCFL, CATSPERG, SCRG1, RNF125, ZNF233, SPEF2, CNKSR3, RP11-9J18.1, PPP5D1P, PGBD4, KCNV1, NECTIN4-AS1, RP11-551L14.4, REV3L, EPPIN,
FAM47E, TLCD2, SCAI, OR7E94P, SULT1B1, ANKRD44, AL136097.1, SFT2D2, PRDM5, UTS2B, CSF2RA, ZNF397, RABGAP1L, TRIM73, ACSM2A, ORC4, POC1B, GALR1, TMEM182, PCBD2, RILPL2, MED28, SLC24A4, ZBTB8B, MAB21L3,
FCAR, C2orf81, ZNF280D, DMAC2L, PRDM7, ZNF283, LRRC74B, SCART1, SLC60A2, FOXL2NB, TAF8, KIN, MDM4, ALPK1, ZNF8, ZNF826P, RPLP0P2, XKR4, TCTN1, PTCHD1, IL12RB1, DPY19L2P2, ABCA6, MGAT4C, ZNF430,
MTRFR, GTF2IP7, KLHL33, ZNF557, ARHGAP15, SEPTIN7P2, KCNK6, ZKSCAN3, SANBR, SLC7A14, AC008072.1, ZNF268, ZNF85, NTRK3, ARL17B, CD226, ZNF439, WHAMMP2, DDHD1, GYG2P1, ADAMTSL3, GPR155, PDZD7, UGGT2, SMG1P7
